deep philtrum
Homo sapiens, Harmonizome dataset HPO Gene-Disease Associations

Accentuated, prominent philtral ridges giving rise to an exaggerated groove in the midline between the nasal base and upper vermillion border. (Human Phenotype Ontology, HP_0002002)

Link: http://compbio.charite.de/hpoweb/showterm?id=HP:0002002
Set type: phenotype
Association: gene-phenotype associations by mapping disease genes to disease phenotypes
Measurement: association by data aggregation

Genes (20):
BRAF, CBL, CHSY1, EFTUD2, EZH2, FBN1, KIF11, MED12, MGP, MYH8, NBN, NRAS, NSD1, OCRL, OFD1, PIGT, SHOC2, SMOC1, TFAP2A, TRPS1
